Disease: Left ventricular diastolic dysfunction
Species: Homo sapiens
Database: DisGeNET, all sources
UMLS: C1273070
Class: Disease or Syndrome

Score below 0.1, mostly text-mined (31):
CRP, IL6, SPP1, PPARGC1A, ACTB, ADRB3, GRK2, ARSL, FGG, FOXO1, GH1, GSTM1, GSTT1, TNC, IGFBP2, IGHG3, LCN2, LGALS3, MMP9, MPO, NOS3, PTH, SLC2A2, TGM2, VEGFB,
FSTL1, CPAP, ACE2, COL18A1, PPARGC1B, COPD
